Organism: Homo sapiens
Source: Harmonizome
Protein domains predicted for gene products based on sequence similarity to known domain signatures

## Orotidine 5'-phosphate decarboxylase
Genes: UMPS

## Abscisic acid G-protein coupled receptor-like domain
Genes: GPHRB

## tRNA (uracil-5-)-methyltransferase, metazoa
Genes: TRMT2B

## Potassium channel, inwardly rectifying, Kir2.3
Genes: KCNJ4

## Ribosomal protein L24
Genes: MRPL24

## Delta/Serrate/lag-2 (DSL) protein
Genes: DLL1, DLL4, JAG1, JAG2

## Aspartyl/Glutamyl-tRNA(Gln) amidotransferase, subunit B/E, catalytic
Genes: GATB

## Twinkle-like protein
Genes: TWNK

## Tyrosyl-DNA phosphodiesterase C-terminal domain
Genes: TDP1

## Glutathione-dependent formaldehyde-activating enzyme/centromere protein V
Genes: CENPV

## Tox-GHH domain
Genes: TENM1, TENM3, TENM4

## NADH dehydrogenase subunit 5, C-terminal
Genes: MT-ND5

## Anaphase-promoting complex subunit 2, C-terminal
Genes: ANAPC2

## DNA replication/checkpoint protein
Genes: RECQL4

## Domain of unknown function DUF1518
Genes: NCOA1, NCOA2, NCOA3

## DNA-directed RNA polymerase, subunit E/RPC8
Genes: POLR3H

## RasGAP protein, C-terminal
Genes: IQGAP1, IQGAP2, IQGAP3

## PDZ and LIM domain protein 1
Genes: PDLIM1

## Gamma 1 syntrophin
Genes: SNTG1

## T-complex protein 1, delta subunit
Genes: CCT4

## ATPase family AAA domain-containing protein 3, domain of unknown function DUF3523
Genes: ATAD3A, ATAD3B, ATAD3C

## Abl interactor 2
Genes: ABI2

## ABC transporter Tap-like
Genes: TAP1, TAP2

## Growth hormone/erythropoietin receptor, ligand binding
Genes: CRLF1, EPOR, GHR, MPL, PRLR

## Repulsive guidance molecule, C-terminal
Genes: HJV, RGMA, RGMB

## Integrin beta-6 subunit
Genes: ITGB6

## Sodium channel subunit beta-2
Genes: SCN2B

## Potassium channel, voltage-dependent, ERG
Genes: KCNH2, KCNH6, KCNH7

## Calreticulin/calnexin, P domain
Genes: CALR, CALR3, CANX, CLGN

## FAM91, C-terminal domain
Genes: FAM91A1


Collection: InterPro Predicted Protein Domain Annotations
